Organism: Mus musculus
Source: MouseCyc, ConsensusPathDB

Genes (39):
Cyp2c70, Cyp3a41a, Cyp4a12a, Cyp3a11, Cyp2j5, Cyp2c37, Cyp2a4, Cyp2c29, Cyp2c38, Cyp2b19, Cyp2d11, Cyp2d10, Cyp1a2, Cyp3a41b, Cyp2c23, Cyp2c54, Cyp2b10, Cyp2j6, Cyp1b1, Cyp3a16, Cyp4b1, Cyp2e1, ENSMUSG00000116063, Cyp2b9, Cyp2d9,
Cyp2a5, Cyp2s1, Cyp2c55, Cyp3a13, Cyp2a12, Cyp3a25, Cyp2c65, Cyp19a1, Cyp2c50, Cyp2c40, Cyp2d26, Cyp2c39, Cyp2u1, Cyp1a1

Pathway: bupropion degradation
